# insulin-like growth factor II binding

Organism: Bos taurus
Source: Gene Ontology annotations
Aspect: molecular function
Evidence codes: IBA biological aspect of ancestor; IEA electronic annotation; ISS sequence or structural similarity

Binding to insulin-like growth factor II.

Genes annotated directly (6):
- IGFBP6 (insulin like growth factor binding protein 6): enables, IBA; IEA
- IGFBP1 (insulin like growth factor binding protein 1): enables, IBA; IEA
- IGFBP3 (insulin like growth factor binding protein 3): enables, IBA
- IGFBP4 (insulin like growth factor binding protein 4): enables, IBA
- IGFBP2 (insulin like growth factor binding protein 2): enables, ISS; IBA
- IGFBP5 (insulin like growth factor binding protein 5): enables, IBA

Identifier: GO:0031995
Synonyms: IGF-II binding
Parent terms: is a insulin-like growth factor binding
